Organism: Homo sapiens
Source: ChEA3 tissue library, fibroblast
Content: genes co-expressed with the factor in samples of this tissue

Co-expressed genes (300):
RP11-426K3.1 GCM2 UHRF2P1 HMGB3P4 RP4-800M22.2 RP11-500G9.1 AMD1P1 IL9RP4 RP11-96J19.1 GTF3AP2 ARRDC3 CTD-2298J14.1 SLC25A6P3 TPTE2P5 AIFM1P1 TRIM37 MAPK6P3 IRF2BP2 TWSG1 CSNK1A1 RP11-511H9.3 DPYSL2 PPP1R3E TPT1P8 FAM114A1
CAPN9 RP5-1120P11.4 ANKRD28 TBL1XR1 NBEAL1 STAT2 HBP1 RP11-1319K7.1 RP11-195E2.2 ZC3H11A CH17-13I23.1 HCFC2 ZNF846 RPL7P49 BICC1 ZBTB41 MOB1A ZNF516 RAB33B RP11-111F16.2 RP11-79P5.10 SEC31A HNRNPA1P70 RP1-223D17.1 PRORY
PRR13P2 RAP2B RPL7P61 PPP4R1L SNTB2 C6orf62 PDGFRA CTD-2158P22.1 ZNF518B TP53BP1 CYP51A1 LAP3P2 RBMS3 ZC3H11B PXK NBAS ARID5B RPS4XP20 ZNF402P AC008155.1 PPP1CB ZNF542P RETREG3 HSD17B11 RP11-463C14.1
ZDHHC8BP PTEN FNIP1 BCO2 WDR41 KLHL24 RHOBTB1 ARHGEF6 DMBT1L1 TBX15 UBE4A BNIP3L LYST TRIP11 EHBP1 LUM ANKIB1 MAPRE1P1 ZNF736P3Y CTD-2542C24.2 PTPN13 RP11-234P3.4 DOCK1 CTC-278L1.1 SH2D1A
EIF2S3 RP11-237P21.1 HELZ RARS2 TMEM254 RP11-716A19.3 ERBIN RPL36AP48 TCP11L2 EIF3LP1 NSD3 RUNX1T1 RWDD2B ACOX1 ERMARD FTL MARCKS ULK2 AC069257.6 TENT5A PJA2 KIZ EEF1A1P25 RP11-196D18.2 RPL5P17
RBBP4P1 SEC22B CTTN HSPA8P16 RPS16P9 SHLD2P1 OR9Q1 RP11-73B8.1 SNRPGP11 C1orf198 SSPN FOXR1 RP11-234B24.6 TLK1 SAMD8 RRAGB WBP1L RSPRY1 RP11-9D8.1 FOS FYCO1 NCOA3 RPL36AP15 SLC30A4 MID1
SLC39A11 ATP5MFP1 TBC1D5 ELL2 RP11-288E14.2 TTC3 ZSCAN20 MIER1 TSPYL1 RPL7AP58 OTUD3 CFAP263 SFTPB RP11-64K7.1 CREBRF DSE SPCS2P4 TXLNA GLRXP3 RNF217 WDR35 ATL3 RAET1K EZH1 RP3-347M6.1
TANK TAS2R4 KAT6B CNN2P4 SGCE ZFX ANKRD36BP1 EIF4BP7 MRPL57P7 FAM171B ZNF223 RPL21P106 TNKS2 NR1I3 GOLM2 AC067945.3 LCLAT1 EEF1A1P36 EGLN3P1 AC133141.1 TCF12 AC144530.1 DDAH1 HSPB3 ZMYM5
RP11-665C16.1 VPS8 EIF4B NOS2P3 EEF1A1P34 IFT52 SLC25A5P1 GTF2H1 DST RP11-100N21.1 FAM197Y2 DYNC2LI1 SAXO6 TMEM263 MED23 STAM2 AP3M1 PDCD4 IFITM2 BBS4 IMMP1LP1 STXBP5 LACTB2 RPL9P32 DOCK11
HECA TAPBP AMER2 TSSK4 GXYLT2 URGCP-MRPS24 BP-2171C21.6 UTY IRAK4 C1RL SLC23A3 MRPS36P1 RPL12P23 HNRNPA1P51 TPMTP1 AC024162.2 RAB30 OR4A14P PPIAL4F RPL23AP3 RYK PRXL2C PCNP PHACTR2 SEPTIN11
FCF1P5 CTD-2302E22.1 CDV3 SNRPGP5 DNAJC3 ZNF514 MLLT10 RPL9P2 ZNF841 CD300LG SUCLA2P1 FKBP9 BLOC1S3 EEF1GP1 GOLPH3L CPLANE1 VGLL3 RP11-214O14.1 AC145212.1 MRPL30P1 AC004692.5 MON2 TXNP6 TARBP1 PSG10P
SLC39A9 FAP NBPF14 EEF1A1P8 PHKB CERKL CHCHD4P5 GAL3ST4 ARNT ZNF662 RP11-467L19.8 IBTK RERG ZBED6 CAMK2D RP11-278L15.6 RP11-16E23.4 RPL21P13 AC007325.1 EEF1A1P26 REV3L MCHR2 MIDEAS SHLD2 ARHGAP42P4

Transcription factor: ZFP90 (ZFP90 zinc finger protein)
